Combined oxidative phosphorylation defect type 14
Homo sapiens, Orphanet rare diseases and associated genes

Combined oxidative phosphorylation defect type 14 is a rare mitochondrial disease due to a defect in mitochondrial protein synthesis characterized by neonatal or infancy-onset of seizures that are refractory to treatment, delayed or absent psychomotor development and lactic acidosis. Additional manifestations reported include poor feeding, failure to thrive, microcephaly, hypotonia, anemia and thrombocytopenia.

Identifier: ORPHA:319519
Parent terms: is a Mitochondrial disorder due to a defect in mitochondrial protein synthesis; is a Neurometabolic disease

Associated genes (1):
- FARS2 (phenylalanyl-tRNA synthetase 2, mitochondrial): disease-causing germline mutation(s), PMID:22499341
